Organism: Homo sapiens
Source: Harmonizome dataset HPO Gene-Disease Associations
Set type: phenotype
Association: gene-phenotype associations by mapping disease genes to disease phenotypes
Measurement: association by data aggregation

Genes (41):
SLX4, FANCD2, MEGF8, FANCC, TBX5, FANCE, RBPJ, WNT7A, ERCC4, RPL26, NIPBL, SEMA3E, CHD7, RPS19, WNT10B, SF3B4, GDF5, SMOC1, EOGT, ZBTB16, FGFR2, LMNA, GJA1, RIPK4, ESCO2,
FGFR3, SALL4, PIGL, FGF10, FIG4, RECQL4, PTEN, RAD51C, FANCA, FANCB, DOLK, BMPR1B, NOTCH1, PORCN, ARHGAP31, DOCK6

Set: aplasia of the fingers
Aplasia of one or more fingers. (Human Phenotype Ontology, HP_0009380)
Link: http://compbio.charite.de/hpoweb/showterm?id=HP:0009380
